GO term: free fatty acid 2-hydroxylase activity
Species: Drosophila melanogaster
Database: Gene Ontology annotations
Description: Catalysis of the reaction: a 1,2-saturated fatty acid + 2 Fe(II)-[cytochrome b5] + 2 H+ + O2 = a (R)-2-hydroxy fatty acid + 2 Fe(III)-[cytochrome b5] + H2O. Note that the substrate is a free fatty acid, not a fatty acyl chain within a sphingolipid.
Identifier: GO:0120520
Parent terms: is a fatty acid 2-hydroxylase activity
Aspect: molecular function
Evidence codes: ISS sequence or structural similarity

Genes annotated directly (1):
- Fa2h (Fatty acid 2-hydroxylase): enables, ISS
